# Fatty acid elongation

Organism: Homo sapiens
Source: miEAA, miRPathDB KEGG mature

microRNAs (2):
- hsa-miR-124-3p
- hsa-miR-633
